Breast_Williams08_35genes_ERInduction
Homo sapiens, GeneSigDB

Table 2. The 35 genes most regulated by induction of ER (beta) Genes are listed according to the ranking in array. Columns I  II  III and IV show fold-change values for the four different comparisons  that is  expression changes due to (I) E2 activation of ER  (II) ER induction in the presence of E2  (III) ER induction in the presence of ICI and (IV) E2 activation of ER/. Fold change indicates results by array  except when real-time PCR has been performed (indicated by I). Two or more probes corresponding to the same gene (same or different splice variants) showing similar results is indicated by II. Differential expression above statistical cut-off indicated by bold FC values; an array determined FC between 0.7 and 1.3 may be considered as indicating essentially unchanged genes.

Tissue: Breast
Study organism: Human
Platform: OPERON_HUMANv3
Source paper: PMID 17700529, Table21

Genes (24):
- HMGCL (3-hydroxy-3-methylglutaryl-CoA lyase)
- SSRP1 (structure specific recognition protein 1)
- UGT2B17 (UDP glucuronosyltransferase family 2 member B17)
- APOD (apolipoprotein D)
- P2RY2 (purinergic receptor P2Y2)
- CLDN1 (claudin 1)
- SLC16A1 (solute carrier family 16 member 1)
- MYC (MYC proto-oncogene, bHLH transcription factor)
- GFRA1 (GDNF family receptor alpha 1)
- S100A6 (S100 calcium binding protein A6)
- FABP5 (fatty acid binding protein 5)
- MT1F (metallothionein 1F)
- ACKR3 (atypical chemokine receptor 3)
- KIF21A (kinesin family member 21A)
- UGT1A9 (UDP glucuronosyltransferase family 1 member A9)
- EDN1 (endothelin 1)
- IL20 (interleukin 20)
- TFF1 (trefoil factor 1)
- UGT2B28 (UDP glucuronosyltransferase family 2 member B28)
- TMEM107 (transmembrane protein 107)
- TFF3 (trefoil factor 3)
- LRRC15 (leucine rich repeat containing 15)
- PLOD2 (procollagen-lysine,2-oxoglutarate 5-dioxygenase 2)
- RIN2 (Ras and Rab interactor 2)
